# cytoskeletal motor inhibitor activity

Organism: Rattus norvegicus
Source: Gene Ontology annotations
Aspect: molecular function
Evidence codes: IDA direct assay

Binds to and stops, prevents, or reduces the activity of a motor protein.

Genes annotated directly (1):
- Dbn1 (drebrin 1): enables, IDA PMID:17543276

Identifier: GO:0140661
Parent terms: is a cytoskeletal motor regulator activity; is a molecular function inhibitor activity
